# Prostate Cancer, Hereditary, 2

Organism: Homo sapiens
Source: Rat Genome Database disease ontology annotations
Evidence codes: IAGP association of genotype and phenotype

Genes annotated directly (1):
- ELAC2 (elaC ribonuclease Z 2): IAGP from ClinVar; IAGP from OMIM; IAGP from ClinVar PMID:11254448; 5 more

Identifier: DOID:9002356
Synonyms: HPC2
Parent terms: is a Familial Prostate Cancer
